spindle matrix (GO:1990047)
Homo sapiens, miEAA, GO Annotations indirect mature

microRNAs (121):
hsa-let-7b-5p hsa-miR-1-3p hsa-miR-101-3p hsa-miR-1207-3p hsa-miR-1224-3p hsa-miR-1229-3p hsa-miR-1233-5p hsa-miR-1260a hsa-miR-1260b hsa-miR-1304-3p hsa-miR-1306-5p hsa-miR-1307-3p hsa-miR-1343-3p hsa-miR-140-3p hsa-miR-144-3p hsa-miR-150-5p hsa-miR-155-5p hsa-miR-16-5p hsa-miR-186-3p hsa-miR-188-3p hsa-miR-2053 hsa-miR-21-5p hsa-miR-224-5p hsa-miR-26a-5p hsa-miR-26b-5p
hsa-miR-299-3p hsa-miR-30e-5p hsa-miR-3156-3p hsa-miR-323b-3p hsa-miR-331-3p hsa-miR-335-3p hsa-miR-33a-3p hsa-miR-34c-3p hsa-miR-3606-3p hsa-miR-361-5p hsa-miR-3664-3p hsa-miR-378a-5p hsa-miR-3910 hsa-miR-3929 hsa-miR-409-3p hsa-miR-4284 hsa-miR-4292 hsa-miR-4329 hsa-miR-4433a-3p hsa-miR-4478 hsa-miR-4491 hsa-miR-4524a-3p hsa-miR-4524b-3p hsa-miR-4638-5p hsa-miR-4648
hsa-miR-4654 hsa-miR-4657 hsa-miR-4677-3p hsa-miR-4679 hsa-miR-4683 hsa-miR-4747-5p hsa-miR-4762-5p hsa-miR-4768-3p hsa-miR-4768-5p hsa-miR-4769-5p hsa-miR-4772-3p hsa-miR-4774-5p hsa-miR-4786-3p hsa-miR-5003-3p hsa-miR-513a-3p hsa-miR-513c-3p hsa-miR-5193 hsa-miR-5196-5p hsa-miR-548a-5p hsa-miR-548ab hsa-miR-548ad-5p hsa-miR-548ae-3p hsa-miR-548ae-5p hsa-miR-548ah-3p hsa-miR-548aj-3p
hsa-miR-548ak hsa-miR-548am-3p hsa-miR-548am-5p hsa-miR-548an hsa-miR-548ap-5p hsa-miR-548aq-3p hsa-miR-548aq-5p hsa-miR-548ar-5p hsa-miR-548as-5p hsa-miR-548au-5p hsa-miR-548ay-5p hsa-miR-548b-5p hsa-miR-548bb-5p hsa-miR-548c-5p hsa-miR-548d-5p hsa-miR-548h-5p hsa-miR-548i hsa-miR-548j-3p hsa-miR-548j-5p hsa-miR-548o-5p hsa-miR-548w hsa-miR-548x-3p hsa-miR-548y hsa-miR-5582-3p hsa-miR-5589-5p
hsa-miR-559 hsa-miR-627-3p hsa-miR-6507-3p hsa-miR-6511a-3p hsa-miR-6511b-3p hsa-miR-6734-3p hsa-miR-6741-3p hsa-miR-6746-5p hsa-miR-6771-5p hsa-miR-6778-5p hsa-miR-6783-3p hsa-miR-6784-3p hsa-miR-6791-5p hsa-miR-6809-3p hsa-miR-6833-3p hsa-miR-6862-3p hsa-miR-6873-3p hsa-miR-6890-3p hsa-miR-7151-3p hsa-miR-8068 hsa-miR-891b
